carnitine O-acyltransferase activity
Aspergillus nidulans FGSC A4, Gene Ontology annotations

Catalysis of the transfer of an acyl group to an oxygen atom on the carnitine molecule.

Identifier: GO:0016406
Parent terms: is a acyltransferase activity, transferring groups other than amino-acyl groups
Child terms with annotated genes: carnitine O-acetyltransferase activity (3)
Aspect: molecular function
Evidence codes: IEA electronic annotation

Genes annotated directly (1):
- ANIA_01059 (carnitine O-acetyltransferase facC): enables, IEA

Further genes annotated to more specific terms (2):
- ANIA_06279 (carnitine O-acetyltransferase acuJ)
- ANIA_10447 (choline/carnitine O-acyltransferase)
